glutathione transferase activity
Caenorhabditis elegans, Gene Ontology annotations

Catalysis of the reaction: RX + glutathione = an S-substituted glutathione + a halide anion + H+.

Identifier: GO:0004364
Synonyms: glutathione conjugation reaction
Parent terms: is a transferase activity, transferring alkyl or aryl (other than methyl) groups
Aspect: molecular function
Evidence codes: IBA biological aspect of ancestor; IDA direct assay; IEA electronic annotation; IMP mutant phenotype; ISS sequence or structural similarity; TAS traceable author statement

Genes annotated directly (7):
- gst-1 (Glutathione S-transferase P): enables, IDA PMID:20392130; IEA; ISS; IBA
- gst-10 (Glutathione S-transferase P 10;glutathione transferase): enables, IDA (has input 4-hydroxynon-2-enal) PMID:16164425; TAS PMID:16164425; IMP PMID:16300482; IEA; 1 more
- gst-20 (glutathione transferase): enables, IEA; ISS; IBA
- gst-36 (putative glutathione S-transferase gst-36): enables, IEA; IBA; ISS PMID:8183318
- gst-38 (glutathione transferase): enables, IEA; ISS; IBA
- gst-4 (Glutathione S-transferase 4): enables, IDA PMID:12757851; IEA; IBA
- gsto-1 (Glutathione transferase omega-1): enables, IDA PMID:17901115; IEA; ISS; IBA

Genes annotated directly: enables, IEA; IBA (40):
- C02D5.4 (Glutathione S-transferase omega)
- gst-11 (glutathione transferase)
- gst-12 (glutathione transferase)
- gst-13 (glutathione transferase)
- gst-14 (glutathione transferase)
- gst-15 (glutathione transferase)
- gst-16 (glutathione transferase)
- gst-17 (glutathione transferase)
- gst-18 (glutathione transferase)
- gst-19 (glutathione transferase)
- gst-2 (Glutathione S-transferase 2)
- gst-21 (glutathione transferase)
- gst-22 (glutathione transferase)
- gst-23 (Glutathione S-transferase)
- gst-24 (glutathione transferase)
- gst-25 (Glutathione S-transferase)
- gst-26 (glutathione transferase)
- gst-27 (glutathione transferase)
- gst-28 (glutathione transferase)
- gst-29 (glutathione transferase)
- gst-3 (Glutathione S-transferase 3)
- gst-30 (glutathione transferase)
- gst-31 (glutathione transferase)
- gst-32 (glutathione transferase)
- gst-33 (glutathione transferase)
- gst-34 (glutathione transferase)
- gst-35 (glutathione transferase)
- gst-37 (glutathione transferase)
- gst-39 (glutathione transferase)
- gst-41 (glutathione transferase)
- gst-44 (Glutathione S-transferase omega)
- gst-5 (glutathione transferase;putative glutathione S-transferase 5)
- gst-6 (putative glutathione S-transferase 6)
- gst-7 (putative glutathione S-transferase 7)
- gst-8 (putative glutathione S-transferase 8)
- gst-9 (putative glutathione S-transferase 9)
- gstk-1 (Glutathione S-transferase kappa 1)
- gstk-2 (Glutathione s-transferase kappa 2)
- gsto-2 (putative glutathione transferase omega-2)
- gsto-3 (GST N-terminal domain-containing protein;Glutathione-dependent dehydroascorbate reductase)

Genes annotated directly: enables, IBA; IEA (6):
F55A11.6 F56A4.3 F56A4.4 gst-40 W10C8.4 Y45G12C.3

Genes annotated directly: enables, IBA (4):
- gst-42 (putative maleylacetoacetate isomerase)
- Y53G8B.1 (maleylacetoacetate isomerase)
- gst-43 (maleylacetoacetate isomerase)
- T07E3.3 (DSBA-like thioredoxin domain-containing protein)
